Phenotype: decreased RNA level during cellular response to pheromone
Species: Schizosaccharomyces pombe
Database: PomBase single-locus phenotype annotations
Description: A cell phenotype in which the amount of RNA measured in a cell during a cellular response to a pheromone is lower than normal. Total RNA or a specific RNA may be affected.
Identifier: FYPO:0003426
Synonyms: decreased transcript level during cellular response to pheromone; reduced RNA level during cellular response to pheromone
Parent terms: is a decreased RNA level
Child terms with annotated genes: RNA absent from cell during cellular response to pheromone (1); decreased RNA level during cellular response to pheromone and nitrogen starvation (1)

Genes whose perturbation gives this phenotype (1):
- rum1 (CDK inhibitor Rum1): rum1delta (deletion, transcript expression level) PMID:9614176

Further genes annotated to more specific terms (2):
- map1 (DNA-binding transcription factor, MADS-box Map1)
- cdc10 (DNA-binding transcription factor, MBF transcription factor complex subunit Cdc10)
